Organism: Sus scrofa
Source: Gene Ontology annotations
Aspect: cellular component
Evidence codes: IBA biological aspect of ancestor; IEA electronic annotation

Genes annotated directly (4):
- KLHL22 (kelch like family member 22): is active in, IBA | located in, IEA
- TUBGCP3 (tubulin gamma complex component 3): located in, IEA
- TUBG2 (tubulin gamma 2): located in, IEA
- CUL3 (cullin 3): located in, IEA

GO term: polar microtubule
Any of the spindle microtubules that come from each pole and overlap at the spindle midzone. This interdigitating structure consisting of antiparallel microtubules is responsible for pushing the poles of the spindle apart.
Identifier: GO:0005827
Synonyms: pole-to-pole microtubule
Parent terms: is a spindle microtubule; part of spindle pole
